Organism: Mus musculus
Source: miEAA, miRWalk GO mature

microRNAs (3):
- mmu-miR-1a-3p
- mmu-miR-7b-5p
- mmu-miR-145a-5p

microRNA set: GO0060761 negative regulation of response to cytokine stimulus
